Set: BL6024 (WDR4)
Species: Homo sapiens
Database: Harmonizome dataset NURSA Protein Complexes
Set type: protein complex
Association: protein-protein complex associations by identification of protein in complex recovered using IP-MS
Measurement: protein complex by immuno-precipitation followed by mass spectrometry

Genes (96):
A2ML1, ACTG1, ACTG2, ACTN4, ATP6V1A, B3GLCT, CALML3, CCAR2, CFL2, CLTC, CRBN, CSTA, DDX21, DDX39A, DIDO1, DMAP1, DPEP1, DSG1, DSP, EEF1A1, EEF1G, EIF4A2, ENO1, EPPK1, EZR,
FASN, FCN2, FKBP15, FLNA, GCN1, GTF2I, HNRNPK, HNRNPM, HNRNPU, HSP90AA1, HSP90AB1, HSPA1B, HSPA2, HSPA5, HSPA6, HSPA8, HSPB1, IARS1, IGFBP3, ITIH5, JUP, KIF23, LDHA, LGALS7B, LMNA,
MAD1L1, MATR3, METTL1, MYH9, NACA, NAT10, NUCLEOLIN, NUMA1, PARP1, PCBP1, POLR1A, RACGAP1, RAD54B, RBBP7, RIF1, RPL18, RUVBL1, RUVBL2, S100A7, S100A7A, S100A8, S100A9, SERPINB3, SERPINB4, SMARCA5,
SMARCE1, SORCS2, SPTAN1, SPTBN1, TOP2A, TOP2B, TPI1, TTC9, TUBA1C, TUBA3E, TUBB, TUBB2A, TUBB4B, TUBB6, TUBB7P, UBA52, UBQLN4, VIM, WDR4, XRCC6, YDJC
